# sequence-specific double-stranded DNA binding

Organism: Xenopus laevis
Source: Gene Ontology annotations
Aspect: molecular function
Evidence codes: IEA electronic annotation

Binding to double-stranded DNA of a specific nucleotide composition, e.g. GC-rich DNA binding, or with a specific sequence motif or type of DNA, e.g. promotor binding or rDNA binding.

Genes annotated directly: enables, IEA (51):
klf12.L, cebpg.S, tbx22.L, figla.L, runx3.L, znf208.L, zbtb45.S, tbx15.L, klf3.L, zbtb20.S, tbx22.S, runx3.S, nkx3-2.S, runx1.S, hes6.S, lmx1a.S, nkx3-2.L, tbx18.L, klf3.S, osr2.L, bcl6.S, phox2b.L, zbtb20.L, phox2b.S, nhlh1.S,
glis2.L, klf12.S, nhlh1.L, bcl6.L, cebpg.L, runx1.L, ehf.S, alx4.S, alx4.L, glis3.S, elf3.L, glis2.S, runx2.L, lmx1a.L, klf8.L, znf883l.L, mespb.S, znf384.L, znf319.S, osr2.S, zbtb45.L, glis3.L, nr2e1.S, nr2e1.L, tbx18.S,
phox2a.S

Further genes annotated to more specific terms (195):
usf2.S mef2d.S irf7.L tbx21.L sox7.L mef2c.S e2f7.S irf6.S irf6.2.L tbxt.L irf1.L rnf10.S pax6.S gtf2ird1.S irf9.S nfat5.S tbx1.S tbl1xr1.L znf143.S mef2a.L hnf4g.L gata4.S hnf4g.S tbx5.L vegt.S
tp63.S irx1.L nkx2-1.L eomes.S insm1.L gata5.S rbpj.S purb.L carm1.S cenpc.L hnf4b.L mef2a.S purb.S dhx9.L pura.L vezf1.S yy1.S tcf3.L mga.L gli1.S ilf3.L e2f5.L tbxt.S pou5f3.3.L klf15.2.S
znf281.L zfhx3.L tp73.L nr1d1.L mef2d.L zic4.L tfcp2.L srf.L e2f6.L gabpa.L nr1d2.S zic2.L tbx5.S etv6.L zic5.L nfe2l1.S foxk2.L zbtb33.S srf.S nkx2-4.S irf2.S coe3l.L mcm5.S taf2.S nr1d2.L
vezf1.L nfe2l2.S zic5.S dhx33.L prdm1.L e2f7.L e2f8.L e2f6.S zic2.S prmt5.S tbx4.S top1.L ilf3.S irf5.S prdm1.S pax8.L atmin.L pou5f3.2.L tbx20.L brd4.L maz.S tet3.S dmrt1.L tbl1xr1.S gtf2b.L
tbx1.L tcf21.L tbx3.S irf5.L tp73.S yy1.L irx1.S usf2.L gli3.S myod1.S nfe2l3.L rfx7.L brd4.S mef2c.L nkx2-5.S taf1b.L relb.S taf2.L tcf12.L e2f5.S foxo3.L znf750.L irf3.S mcm5.L klf15.S
eomes.L irf4.S tbxt.2.S irf1.S nfat5.L tbx3.L etv6.S nfe2l2.L maz.L foxn4.S gli3.L e2f3.S foxc1.L usf1.S gabpa.S e2f4.L gli2.S irf3.L nfe2.L hnf4b.S e2f4.S znf281.S nfe2l3.S creb3l2.L hnf4a.L
zic3.L klf15.2.L irf8.L irf2.L pax6.L zic4.S tp63.L relb.L cdx1.S gli2.L orc2.S zic1.L nfe2.S irf8.S zic1.S e2f1.L atoh7.S brf2.S tet3.L hnf4a.S klf15.L nkx2-4.L vegt.L foxh1.L rbpj.L
stat6.L atoh7.L rbmx.S gli1.L zfhx3.S rfx2.S myod1.L e2f3.L prdm5.L znf536.L tp53.L tbx4.L irf9.L nfe2l1.L irf10.L tbx2.S stat6.S e2f1.S tbx2.L purg.L

Identifier: GO:1990837
Synonyms: sequence-specific dsDNA binding
Parent terms: is a double-stranded DNA binding; is a sequence-specific DNA binding
Child terms with annotated genes: rDNA binding (1); transcription cis-regulatory region binding (199); DNA replication origin binding (4); centromeric DNA binding (1)
